PCK1 (Homo sapiens): relations recorded in MSigDB transcription factor motif sets

PCK1 has its expression controlled by ATF1; CREB1 [PMID 7565696, 8813720, 9632808, 15616563, 16098831]; GATA1; HNF4A; TCF3.